EGR3 (early growth response 3) (part 5 of 7)
Homo sapiens, GTRD 20.06

Method: at least one ChIP-seq meta-cluster of the factor in the promoter, -1000 to +100 bp from the transcription start site

Bound genes, continued:
LINC00698, LINC00706, LINC00707, LINC00837, LINC00839, LINC00846, LINC00856, LINC00857, LINC00862, LINC00863, LINC00869, LINC00870, LINC00877, LINC00881, LINC00885, LINC00886, LINC00896, LINC00906, LINC00908, LINC00910, LINC00917, LINC00921, LINC00926, LINC00933, LINC00937,
LINC00939, LINC00940, LINC00941, LINC00957, LINC00964, LINC01003, LINC01010, LINC01011, LINC01013, LINC01020, LINC01066, LINC01089, LINC01101, LINC01115, LINC01116, LINC01117, LINC01121, LINC01124, LINC01126, LINC01128, LINC01132, LINC01134, LINC01144, LINC01145, LINC01149,
LINC01152, LINC01159, LINC01168, LINC01210, LINC01227, LINC01229, LINC01231, LINC01270, LINC01271, LINC01273, LINC01275, LINC01276, LINC01285, LINC01300, LINC01303, LINC01305, LINC01336, LINC01339, LINC01342, LINC01353, LINC01354, LINC01356, LINC01359, LINC01366, LINC01397,
LINC01398, LINC01399, LINC01409, LINC01413, LINC01431, LINC01451, LINC01460, LINC01465, LINC01482, LINC01484, LINC01485, LINC01503, LINC01504, LINC01508, LINC01511, LINC01513, LINC01523, LINC01531, LINC01535, LINC01547, LINC01551, LINC01558, LINC01564, LINC01567, LINC01569,
LINC01572, LINC01585, LINC01586, LINC01600, LINC01605, LINC01607, LINC01614, LINC01629, LINC01635, LINC01647, LINC01648, LINC01654, LINC01656, LINC01664, LINC01686, LINC01690, LINC01694, LINC01697, LINC01703, LINC01704, LINC01711, LINC01730, LINC01748, LINC01750, LINC01757,
LINC01762, LINC01770, LINC01775, LINC01778, LINC01779, LINC01780, LINC01816, LINC01819, LINC01823, LINC01833, LINC01843, LINC01844, LINC01852, LINC01856, LINC01902, LINC01915, LINC01944, LINC01951, LINC01962, LINC01970, LINC01973, LINC01988, LINC01993, LINC02003, LINC02009,
LINC02014, LINC02018, LINC02028, LINC02043, LINC02052, LINC02054, LINC02056, LINC02078, LINC02090, LINC02138, LINC02154, LINC02166, LINC02171, LINC02175, LINC02179, LINC02181, LINC02192, LINC02202, LINC02210, LINC02210-CRHR1, LINC02212, LINC02219, LINC02226, LINC02247, LINC02268,
LINC02273, LINC02285, LINC02288, LINC02314, LINC02321, LINC02352, LINC02356, LINC02361, LINC02381, LINC02387, LINC02396, LINC02453, LINC02454, LINC02470, LINC02482, LINC02506, LINC02525, LINC02541, LINC02547, LINC02572, LINC02579, LINC02593, LINC02608, LINC02609, LINC02611,
LINC02613, LINC02614, LINC02615, LINC02622, LINC02623, LINC02626, LINC02643, LINC02669, LINC02688, LINC02691, LINC02693, LINC02709, LINC02722, LINC02724, LINC02730, LINC02731, LINC02739, LINC02747, LINC02762, LINC02774, LINC02777, LINC02798, LINC02800, LINC02803, LINC02809,
LINC02815, LINC02818, LINC02833, LINC02843, LINC02846, LINC02848, LINC02851, LINC02870, LINC02891, LINC02893, LINC02901, LINC02902, LINC02920, LINC02955, LINC02957, LINC02961, LINC02971, LINC02980, LINC02981, LINC02982, LINC02983, LINC02985, LINC02987, LINC03008, LINC03009,
LINC03016, LINC03033, LINC03034, LINC03036, LINC03040, LINC03041, LINC03057, LINC03065, LINC03098, LINC03100, LINC03125, LINC03126, LINC03143, LINC03146, LINC03189, LINC03234, LINC03235, LINGO1, LINGO1-AS1, LINGO1-AS3, LINS1, LIPA, LIPE, LIPG, LIPT1,
LIPT2, LIPT2-AS1, LITAF, LITATS1, LIX1, LIX1L, LIX1L-AS1, LKAAEAR1, LL0XNC01-250H12.3, LLGL1, LLGL2, LLPH, LLPH-DT, LMAN1, LMAN1L, LMAN2, LMAN2L, LMBR1, LMBRD1, LMBRD2, LMCD1, LMF1, LMF2, LMLN, LMNA,
LMNB1, LMNB1-DT, LMNB2, LMNTD1, LMNTD2, LMNTD2-AS1, LMO1, LMO2, LMO3, LMO4, LMO7, LMO7-AS1, LMOD1, LMTK1, LMTK2, LMTK3, LMX1A, LMX1B, LMX1B-DT, LNC-LBCS, LNCATV, LNCMB1, LNCOC1, LNP1, LNPEP,
LNPK, LNX1, LNX1-AS1, LNX1-AS2, LNX2, LOC100128093, LOC100129434, LOC100130357, LOC100130612, LOC100131496, LOC100133029, LOC100271832, LOC100287290, LOC100287808, LOC100288637, LOC100289230, LOC100289470, LOC100310782, LOC100418723, LOC100419713, LOC100419928, LOC100420127, LOC100420247, LOC100420254, LOC100420321,
LOC100420531, LOC100420879, LOC100420966, LOC100421116, LOC100421259, LOC100421842, LOC100422399, LOC100422418, LOC100505782, LOC100505942, LOC100506235, LOC100506405, LOC100507336, LOC100652758, LOC100859919, LOC100887072, LOC100996437, LOC100996660, LOC101926907, LOC101926964, LOC101927093, LOC101927344, LOC101927572, LOC101927609, LOC101927687,
LOC101927702, LOC101927793, LOC101927993, LOC101928053, LOC101928093, LOC101928230, LOC101928450, LOC101928525, LOC101928733, LOC101928782, LOC101928796, LOC101928894, LOC101928924, LOC101928965, LOC101928994, LOC101929073, LOC101929227, LOC101929269, LOC101929270, LOC101929408, LOC101929470, LOC101929494, LOC101929536, LOC101929566, LOC101929609,
LOC101929657, LOC101929718, LOC101929756, LOC102546299, LOC102723305, LOC102723324, LOC102723544, LOC102723566, LOC102723670, LOC102723971, LOC102724023, LOC102724087, LOC102724135, LOC102724159, LOC102724323, LOC102724560, LOC102724594, LOC105274304, LOC105369167, LOC105369187, LOC105369329, LOC105369595, LOC105369728, LOC105369885, LOC105369908,
LOC105370024, LOC105370047, LOC105370103, LOC105370460, LOC105370532, LOC105370670, LOC105370792, LOC105370921, LOC105370941, LOC105370969, LOC105371046, LOC105371062, LOC105371083, LOC105371240, LOC105371430, LOC105371574, LOC105371712, LOC105371735, LOC105371789, LOC105371899, LOC105372068, LOC105372132, LOC105372165, LOC105372253, LOC105372295,
LOC105372348, LOC105372430, LOC105372435, LOC105372441, LOC105372480, LOC105372558, LOC105372705, LOC105372710, LOC105372969, LOC105372988, LOC105373220, LOC105373346, LOC105373496, LOC105373888, LOC105373974, LOC105374524, LOC105374796, LOC105374971, LOC105375070, LOC105375614, LOC105375781, LOC105375888, LOC105376060, LOC105376314, LOC105376892,
LOC105377155, LOC105377203, LOC105378482, LOC105379178, LOC105379699, LOC107984643, LOC107984827, LOC107984851, LOC107984918, LOC107984948, LOC107985020, LOC107985433, LOC107985532, LOC107985535, LOC107985792, LOC107986277, LOC107986400, LOC107987282, LOC112268173, LOC112268198, LOC112268270, LOC115308161, LOC122455340, LOC122526780, LOC124900193,
LOC124900217, LOC124900256, LOC124900259, LOC124900270, LOC124900275, LOC124900316, LOC124900329, LOC124900339, LOC124900372, LOC124900393, LOC124900399, LOC124900414, LOC124900430, LOC124900436, LOC124900447, LOC124900449, LOC124900455, LOC124900463, LOC124901355, LOC124901405, LOC124901582, LOC124902013, LOC124902108, LOC124902280, LOC124902453,
LOC124902709, LOC124902752, LOC124902769, LOC124902827, LOC124903031, LOC124903255, LOC124903398, LOC124903523, LOC124903629, LOC124903667, LOC124903670, LOC124903750, LOC124903852, LOC124903931, LOC124904039, LOC124904048, LOC124904072, LOC124904154, LOC124904242, LOC124904411, LOC124904522, LOC124904535, LOC124904542, LOC124904544, LOC124904582,
LOC124904686, LOC124904695, LOC124904795, LOC124904802, LOC124904890, LOC124904917, LOC124905069, LOC124905092, LOC124905119, LOC124905176, LOC124905258, LOC124906140, LOC124906209, LOC124906712, LOC124906892, LOC124907725, LOC124907878, LOC124907880, LOC124907890, LOC124908064, LOC124909376, LOC127814295, LOC284788, LOC388282, LOC389199,
LOC389602, LOC400622, LOC400748, LOC401442, LOC403312, LOC642361, LOC645482, LOC645967, LOC646012, LOC646665, LOC729732, LOC730098, LOC730338, LOC730668, LOC93429, LOH12CR2, LONP1, LONP2, LONRF1, LONRF3, LOX, LOXHD1, LOXL1, LOXL1-AS1, LOXL2,
LOXL2-AS1, LOXL3, LOXL4, LPAR1, LPAR2, LPAR3, LPAR5, LPCAT1, LPCAT2, LPCAT3, LPCAT4, LPGAT1, LPGAT1-AS1, LPIN1, LPIN2, LPIN3, LPL, LPP, LPP-AS2, LPXN, LRAT, LRATD1, LRATD2, LRBA, LRCH1,
LRCH2, LRCH3, LRCH4, LRCOL1, LRFN1, LRFN2, LRFN3, LRFN4, LRFN5, LRG1, LRGUK, LRIF1, LRIG1, LRIG2, LRIG2-DT, LRIG3, LRIG3-DT, LRMDA, LRP1, LRP10, LRP11, LRP12, LRP2, LRP2BP, LRP3,
LRP4, LRP4-AS1, LRP5L, LRP6, LRP8, LRPAP1, LRPPRC, LRR1, LRRC1, LRRC10B, LRRC14, LRRC15, LRRC17, LRRC2, LRRC20, LRRC23, LRRC24, LRRC26, LRRC27, LRRC28, LRRC3, LRRC3-DT, LRRC32, LRRC34, LRRC36,
LRRC37A14P, LRRC37A16P, LRRC37A17P, LRRC37A3, LRRC37A5P, LRRC37B, LRRC3B, LRRC4, LRRC40, LRRC41, LRRC42, LRRC45, LRRC46, LRRC47, LRRC49, LRRC4B, LRRC4C, LRRC51, LRRC52, LRRC53, LRRC56, LRRC57, LRRC59, LRRC61, LRRC63,
LRRC7, LRRC71, LRRC74B, LRRC75A, LRRC75B, LRRC78P, LRRC8A, LRRC8B, LRRC8C, LRRC8C-DT, LRRC8D, LRRC8E, LRRC9, LRRCC1, LRRFIP1, LRRFIP2, LRRIQ3, LRRK1, LRRK2, LRRN1, LRRN2, LRRN4CL, LRRTM4, LRSAM1, LRTM2,
LRWD1, LSG1, LSINCT5, LSM1, LSM10, LSM11, LSM12, LSM14A, LSM14B, LSM2, LSM3, LSM4, LSM5, LSM7, LSM8, LSMEM2, LSP1, LSP1P2, LSR, LSS, LST1, LTA4H, LTAP1, LTB4R2, LTBP1,
LTBP2, LTBP3, LTBP4, LTBR, LTC4S, LTK, LTN1, LTV1, LUC7L, LUC7L2, LUC7L3, LURAP1, LUZP1, LUZP2, LUZP6, LXN, LY6D, LY6E, LY6G6D, LY6H, LY6K, LY6L, LY6S-AS1, LYAR, LYL1,
LYN, LYNX1, LYPD1, LYPD2, LYPD3, LYPD5, LYPD6, LYPD6B, LYPLA1, LYPLA2, LYPLAL1, LYPLAL1-DT, LYRM1, LYRM4, LYRM7, LYRM9, LYSET, LYSMD1, LYSMD3, LYSMD4, LYST, LYST-AS1, LYZL4, LZIC, LZTFL1,
LZTR1, LZTS1, LZTS2, LZTS3, MAB21L3, MAB21L4, MACF1, MACIR, MACO1, MACROD1, MACROD2, MACROH2A1, MACROH2A2, MAD1L1, MAD2L1, MAD2L1BP, MAD2L2, MADCAM1, MAEA, MAEL, MAF, MAF1, MAFA, MAFB, MAFF,
MAFG, MAFK, MAFTRR, MAG, MAGEC3, MAGED1, MAGED2, MAGEF1, MAGI1, MAGI2, MAGI2-AS3, MAGI3, MAGOH, MAGOH-DT, MAGOHB, MAGT1, MAHAC, MAK, MAK16, MAL2, MALAT1, MALSU1, MALT1, MALT1-AS1, MAMDC4,
MAML1, MAML3, MAMLD1, MAMSTR, MAN1A2, MAN1B1, MAN1B1-DT, MAN1C1, MAN2A1, MAN2A2, MAN2B1, MAN2B2, MAN2C1, MANBA, MANBAL, MANCR, MANEA-DT, MANEAL, MANF, MANSC1, MAOA, MAOB, MAP1A, MAP1B, MAP1LC3B,
MAP1LC3C, MAP1S, MAP2, MAP2K1, MAP2K2, MAP2K3, MAP2K4, MAP2K4P1, MAP2K5, MAP2K5-DT, MAP2K7, MAP3K1, MAP3K10, MAP3K11, MAP3K12, MAP3K13, MAP3K14, MAP3K15, MAP3K2, MAP3K2-DT, MAP3K20, MAP3K21, MAP3K3, MAP3K4, MAP3K4-AS1,
MAP3K5, MAP3K6, MAP3K7, MAP3K8, MAP3K9, MAP3K9-DT, MAP4, MAP4K1, MAP4K1-AS1, MAP4K2, MAP4K3, MAP4K3-DT, MAP4K4, MAP4K5, MAP6, MAP6D1, MAP7, MAP7-AS1, MAP7D1, MAP7D2, MAP7D3, MAP9, MAPDA, MAPK1, MAPK10,
MAPK11, MAPK12, MAPK13, MAPK14, MAPK1IP1L, MAPK3, MAPK4, MAPK6, MAPK6-DT, MAPK7, MAPK8, MAPK8IP1, MAPK8IP2, MAPK8IP3, MAPK9, MAPK9-DT, MAPKAP1, MAPKAPK2, MAPKAPK3, MAPKAPK5, MAPKAPK5-AS1, MAPKBP1, MAPRE1, MAPRE2, MAPRE3,
MAPRE3-AS1, MAPT, MAPT-IT1, MARCHF1, MARCHF10, MARCHF10-DT, MARCHF11, MARCHF2, MARCHF3, MARCHF4, MARCHF5, MARCHF6, MARCHF6-DT, MARCHF7, MARCHF8, MARCHF9, MARCKS, MARCKSL1, MARF1, MARK1, MARK2, MARK2P19, MARK3, MARK4, MARS1,
MARS2, MARVELD1, MARVELD2, MARVELD3, MASCRNA, MASP2, MAST1, MAST2, MAST3, MAST4, MASTL, MAT1A, MAT2A, MAT2B, MATCAP1, MATCAP2, MATK, MATN1, MATN1-AS1, MATN2, MATN3, MATN4, MATR3, MAU2, MAVS,
MAX, MAZ, MB, MB21D2, MBD1, MBD2, MBD3, MBD3L1, MBD4, MBD5, MBD6, MBIP, MBL1P, MBLAC2, MBNL3, MBOAT1, MBOAT2, MBOAT7, MBP, MBTD1, MBTPS1, MBTPS2, MC1R, MC3R, MC5R,
MCAM, MCAT, MCC, MCCC1, MCCC2, MCEE, MCEMP1, MCF2L, MCF2L2, MCF2L2P1, MCFD2, MCHR1, MCHR2-AS1, MCIDAS, MCL1, MCM10, MCM2, MCM3, MCM3AP, MCM3AP-AS1, MCM4, MCM5, MCM6, MCM7, MCM8,
MCM8-AS1, MCM9, MCMBP, MCOLN1, MCOLN2, MCOLN3, MCPH1, MCPH1-DT, MCRIP1, MCRIP2, MCRS1, MCTP1, MCTP2, MCTS1, MCU, MCUB, MDC1, MDFI, MDFIC, MDGA1, MDGA2, MDH1, MDH1B, MDK, MDM2,
MDM4, MDN1, MDP1, MDS2, ME1, ME2, MEAF6, MEAK7, MECOM, MECP2, MECR, MED10, MED11, MED12, MED12L, MED13, MED13L, MED14, MED15, MED16, MED17, MED18, MED19, MED20, MED21,
MED22, MED23, MED24, MED25, MED26, MED28, MED28-DT, MED29, MED30, MED31, MED4, MED6, MED7, MED8, MED9, MEF2A, MEF2C, MEF2C-AS1, MEF2C-AS2, MEF2D, MEFV, MEG3, MEGF11, MEGF6, MEGF8,
MEGF9, MEI1, MEIG1, MEIKIN, MEIOC, MEIS1, MEIS1-AS2, MEIS2, MEIS3, MELK, MELTF, MELTF-AS1, MEMO1, MEMO1P4, MEN1, MEOX1, MEPCE, MERTK, MESD, MESP1, MESP2, MEST, MET, METAP1, METAP2,
Metazoa_SRP, METRN, METRNL, METTL1, METTL13, METTL14-DT, METTL15, METTL16, METTL17, METTL18, METTL21A, METTL22, METTL25, METTL25B, METTL26, METTL27, METTL2A, METTL2B, METTL3, METTL4, METTL5, METTL6, METTL8, METTL9, MEX3A,
MEX3B, MEX3C, MEX3D, MFAP1, MFAP2, MFAP3, MFAP4, MFF, MFF-DT, MFGE8, MFHAS1, MFN1, MFN2, MFNG, MFRP, MFSD1, MFSD11, MFSD12, MFSD2A, MFSD2B, MFSD6, MFSD6L, MFSD8, MGA, MGARP,
MGAT1, MGAT3, MGAT4A, MGAT4B, MGAT5, MGAT5B, MGLL, MGME1, MGMT, MGP, MGRN1, MGST1, MGST2, MGST3, MHENCR, MIA, MIA2, MIA2-AS1, MIA3, MIAT, MIATNB, MIB1, MIB2, MICA, MICAL1,
MICAL2, MICAL3, MICALL1, MICALL2, MICB, MICOS10, MICOS10-DT, MICOS13, MICU1, MICU2, MICU3, MID2, MIDEAS, MIDEAS-AS1, MIDN, MIEF1, MIEF2, MIEN1, MIER1, MIER2, MIER3, MIF, MIF4GD, MIF4GD-DT, MIGA1,
MIGA2, MIIP, MILIP, MIMS1, MIMS2, MINAR1, MINDY1, MINDY2, MINDY2-DT, MINDY3, MINDY4, MINK1, MINPP1, MIOX, MIPEP, MIPEPP3, MIPOL1, MIR1-1HG, MIR100HG, MIR1180, MIR1226, MIR1228, MIR1229, MIR1231, MIR1238,
MIR124-1HG, MIR124-3, MIR1249, MIR1250, MIR1258, MIR1260A, MIR1260B, MIR1302-3, MIR1302-4, MIR130AHG, MIR132, MIR135A1, MIR137HG, MIR139, MIR142HG, MIR146B, MIR1470, MIR148A, MIR148B, MIR150, MIR153-1, MIR1537, MIR1538, MIR155HG, MIR17HG,
MIR181C, MIR181D, MIR191, MIR1910, MIR1913, MIR1915, MIR1915HG, MIR193A, MIR193B, MIR193BHG, MIR194-2HG, MIR196A2, MIR1976, MIR199B, MIR200B, MIR202HG, MIR203A, MIR210, MIR210HG, MIR2113HG, MIR2114, MIR212, MIR219A1, MIR219A2HG, MIR2276,
MIR22HG, MIR2355, MIR298, MIR301B, MIR302D, MIR30B, MIR3124, MIR3128, MIR3142HG, MIR3143, MIR3151, MIR3154, MIR3155A, MIR3158-2, MIR3161, MIR3165, MIR3180-4, MIR3180-5, MIR3181, MIR3188, MIR3189, MIR3190, MIR3193, MIR3195, MIR3196,
MIR3197, MIR3199-2, MIR31HG, MIR328, MIR338, MIR33A, MIR33B, MIR346, MIR34AHG, MIR3613, MIR3621, MIR3646, MIR3649, MIR3659HG, MIR3661, MIR3663, MIR3663HG, MIR3665, MIR3667HG, MIR367, MIR3677, MIR3678, MIR375, MIR378B, MIR378D1,
MIR378D2HG, MIR378H, MIR3907, MIR3912, MIR3913-1, MIR3928, MIR3936HG, MIR3939, MIR3944, MIR425, MIR4251, MIR4252, MIR4257, MIR4258, MIR4261, MIR4262, MIR4274, MIR4279, MIR4285, MIR429, MIR4292, MIR4309, MIR4310, MIR4311, MIR4322,
MIR4418, MIR4425, MIR4434, MIR4453HG, MIR4458HG, MIR4466, MIR4470, MIR4479, MIR4487, MIR4488, MIR4492, MIR4497, MIR449C, MIR4500HG, MIR4505, MIR4512, MIR4513, MIR4515, MIR4520-2, MIR4521, MIR4522, MIR4530, MIR4540, MIR4632, MIR4634,
MIR4635, MIR4638, MIR4641, MIR4659A, MIR4664, MIR4665, MIR4673, MIR4674, MIR4681, MIR4689, MIR4690, MIR4692, MIR4695, MIR4696, MIR4697HG, MIR4706, MIR4710, MIR4715, MIR4717, MIR4726, MIR4727, MIR4729, MIR4733, MIR4733HG, MIR4736,
MIR4739, MIR4753, MIR4757, MIR4787, MIR4795, MIR483, MIR4999, MIR5008, MIR5087, MIR5089, MIR5091, MIR5188, MIR5189, MIR5192, MIR548AW, MIR548J, MIR551A, MIR5581, MIR5588, MIR5684, MIR5689HG, MIR5690, MIR5695, MIR5696, MIR5700,
MIR5708, MIR574, MIR5787, MIR583, MIR596, MIR6068, MIR6080, MIR6089, MIR6090, MIR6126, MIR6127, MIR615, MIR6165, MIR618, MIR623, MIR638, MIR647, MIR6504, MIR6508, MIR6515, MIR659, MIR662, MIR670, MIR6719, MIR6720,
MIR6722, MIR6726, MIR6729, MIR6746, MIR6752, MIR6753, MIR6760, MIR6763, MIR6769A, MIR6771, MIR6775, MIR6777, MIR6781, MIR6784, MIR6790, MIR6795, MIR6797, MIR6802, MIR6807, MIR6814, MIR6815, MIR6816, MIR6821, MIR6825, MIR6829,
MIR6832, MIR6833, MIR6835, MIR6846, MIR6853, MIR6858, MIR6860, MIR6867, MIR6880, MIR6881, MIR6892, MIR7-3HG, MIR708, MIR7106, MIR7155, MIR760, MIR762, MIR762HG, MIR765, MIR770, MIR7702, MIR7845, MIR7854, MIR7973-1, MIR7974,
MIR7975, MIR8083, MIR8089, MIR874, MIR9-1, MIR9-1HG, MIR9-3HG, MIR933, MIR99AHG, MIRLET7I, MIRLET7IHG, MIS12, MIS18A, MISFA, MISO1, MISP, MISP3, MITD1, MITF, MIX23, MIXL1, MKI67, MKKS, MKLN1, MKLN1-AS,
MKNK1, MKNK2, MKRN1, MKRN2, MKRN3, MLC1, MLEC, MLF1, MLF1-DT, MLF2, MLH1, MLH3, MLLT1, MLLT10, MLLT3, MLLT6, MLNR, MLPH, MLST8, MLX, MLXIP, MLXIPL, MLYCD, MMAB, MMACHC,
MMADHC, MMADHC-DT, MMD, MME, MMEL1, MMGT1, MMP11, MMP15, MMP16, MMP17, MMP2, MMP23B, MMP24, MMP24OS, MMP25, MMP28, MMP9, MMRN2, MMS19, MMS22L, MMUT, MN1, MNAT1, MND1, MNMIP1,
MNT, MNX1, MOAP1, MOB1A, MOB1B, MOB3A, MOB3B, MOB3C, MOCOS, MOCS1, MOCS2, MOCS2-DT, MOGAT2, MOGAT3, MOGS, MOK, MON1A, MON1B, MON2, MORC2, MORC3, MORC4, MORF4L1, MORF4L2, MORN1,
MORN2, MORN5, MOSMO, MOSPD1, MOSPD2, MOSPD3, MOV10, MOV10L1, MOXD1, MPC1, MPC1L, MPC2, MPDU1, MPDU1-AS1, MPDZ, MPG, MPHOSPH10, MPHOSPH6, MPHOSPH8, MPHOSPH9, MPI, MPIG6B, MPND, MPO, MPP1,
MPP2, MPP3, MPP7, MPPED1, MPPED2, MPRIP, MPST, MPV17, MPZ, MPZL1, MPZL2, MRAP2, MRAS, MRC2, MRE11, MRFAP1, MRFAP1L1, MRGBP, MRI1, MRM1, MRM2, MRM3, MRNIP, MRNIP-DT, MRO,
MROH1, MROH5, MROH6, MROH7, MROH7-TTC4, MROH8, MRPL1, MRPL10, MRPL11, MRPL12, MRPL14, MRPL15, MRPL16, MRPL18, MRPL19, MRPL2, MRPL20, MRPL20-AS1, MRPL21, MRPL24, MRPL27, MRPL28, MRPL3, MRPL30, MRPL32,
MRPL34, MRPL35, MRPL36, MRPL37, MRPL38, MRPL39, MRPL4, MRPL40, MRPL41, MRPL43, MRPL44, MRPL45, MRPL46, MRPL47, MRPL49, MRPL50, MRPL51, MRPL52, MRPL54, MRPL55, MRPL57, MRPL58, MRPL9, MRPS10, MRPS11,
MRPS12, MRPS14, MRPS15, MRPS16, MRPS17, MRPS18A, MRPS18B, MRPS18C, MRPS2, MRPS21P8, MRPS23, MRPS24, MRPS26, MRPS27, MRPS28, MRPS30, MRPS30-DT, MRPS31, MRPS31P1, MRPS31P5, MRPS33, MRPS34, MRPS35, MRPS5, MRPS6,
MRPS7, MRPS9, MRPS9-AS1, MRRF, MRS2, MRTFA, MRTFB, MRTO4, MSANTD1, MSANTD2, MSANTD2-AS1, MSANTD3, MSANTD4, MSC, MSC-AS1, MSH2, MSH3, MSH5, MSH5-SAPCD1, MSH6, MSI1, MSI2, MSI2-AS1, MSL1, MSL2,
MSL3, MSL3P1, MSLN, MSLNL, MSMO1, MSMP, MSN, MSRA, MSRB1, MSRB3, MST1, MST1R, MSTO1, MSX1, MT-ND1, MT-ND4, MT-TH, MT-TL1, MT-TL2, MT-TS2, MT1F, MT1X, MT2A, MTA1, MTA1-DT,
MTA2, MTA3, MTAP, MTARC1, MTARC2, MTATP6P26, MTCH1, MTCH2, MTCL1, MTCL2, MTCL3, MTCO3P12, MTCP1, MTCYBP14, MTCYBP45, MTDH, MTERF2, MTERF3, MTERF4, MTF1, MTF2, MTFMT, MTFP1, MTFR1, MTFR1L,
MTFR2, MTG1, MTG2, MTHFD1, MTHFD1L, MTHFD2, MTHFD2L, MTHFR, MTHFS, MTHFSD, MTIF2, MTIF3, MTLN, MTM1, MTMR1, MTMR10, MTMR12, MTMR14, MTMR3, MTMR4, MTMR7, MTMR9, MTMR9LP, MTNAP1, MTNAP1P1,
MTND3P21, MTND5P11, MTNR1A, MTO1, MTOR, MTPAP, MTPN, MTR, MTRES1, MTRES1P1, MTREX, MTRF1, MTRF1L, MTRFR, MTRR, MTSS1, MTSS2, MTTP, MTURN, MTUS1, MTUS1-DT, MTUS2, MTX1, MTX2, MTX3,
MUC1, MUC12, MUC12-AS1, MUC3A, MUC4, MUC5B, MUC6, MUCL3, MUS81, MUTYH, MVB12A, MVB12B, MVD, MVK, MVP, MX1, MX2, MXD1, MXD3, MXD4, MXI1, MXRA7, MXRA8, MYADM, MYB,
MYBBP1A, MYBL1, MYBL2, MYBPC1, MYBPC2, MYBPHL, MYC, MYCBP, MYCBP2, MYCBP2-AS1, MYCL, MYCN, MYCNOS, MYD88, MYDGF, MYEF2, MYEOV, MYH10, MYH11, MYH14, MYH3, MYH7B, MYH9, MYH9-DT, MYL10,
MYL11, MYL12-AS1, MYL12A, MYL12B, MYL3, MYL4, MYL5, MYL6, MYL6B, MYL6B-AS1, MYL7, MYL9, MYLIP, MYLK, MYLK2, MYLK3, MYNN, MYO10, MYO15A, MYO15B, MYO18A, MYO18B, MYO19, MYO1A, MYO1B,
MYO1B-AS1, MYO1C, MYO1D, MYO1F, MYO1G, MYO3A, MYO5A, MYO5B, MYO5C, MYO6, MYO7A, MYO7B, MYO9A, MYO9B, MYOCD, MYOF, MYOM2, MYOM3, MYORG, MYOZ3, MYPOP, MYRF, MYRF-AS1, MYRIP, MYSM1,
MYT1, MYZAP, MZB1, MZF1, MZT1, MZT2A, MZT2B, N4BP1, N4BP2, N4BP2L1, N4BP2L2, N4BP3, NAA10, NAA15, NAA16, NAA20, NAA25, NAA30, NAA35, NAA38, NAA40, NAA50, NAA60, NAA80, NAAA,
NAALAD2, NAALADL2, NAB1, NAB2, NABP1, NABP2, NACA, NACAD, NACC1, NACC2, NADK, NADK2, NADSYN1, NAE1, NAF1, NAGA, NAGK, NAGLU, NAGPA, NAGS, NAIF1, NALCN, NALCN-AS1, NALF1, NALF2,
NALT1, NAMPT, NAMPT-AS1, NANOG, NANOS1, NANOS3, NANS, NAP1L1, NAP1L2, NAP1L3, NAP1L4, NAPA, NAPB, NAPEPLD, NAPG, NAPRT, NAPSA, NARF, NARF-AS2, NARS1, NARS2, NASP, NAT1, NAT10, NAT14,
NAT16, NAT9, NAV1, NAV2, NAXD, NAXD-AS1, NAXE, NBAS, NBDY, NBEA, NBEAL1, NBEAL2, NBEAP4, NBN, NBPF1, NBPF11, NBPF12, NBPF14, NBPF19, NBPF25P, NBPF3, NBR1, NBR2, NCALD, NCAM1,
NCAM1-AS2, NCAM2, NCAPD2, NCAPD3, NCAPG, NCAPG2, NCAPH, NCAPH2, NCBP1, NCBP2, NCBP2AS2, NCBP2L, NCBP3, NCDN, NCF4-AS1, NCK1, NCK1-DT, NCK2, NCKAP1, NCKAP5-AS2, NCKAP5L, NCKIPSD, NCLN, NCMAP, NCOA1,
NCOA2, NCOA3, NCOA4, NCOA5, NCOA6, NCOA7, NCOR1, NCOR2, NCR2, NCR3, NCR3LG1, NCS1, NCSTN, NDC1, NDC80, NDE1, NDEL1, NDFIP1, NDFIP2, NDFIP2-AS1, NDNF, NDOR1, NDRG1, NDRG2, NDRG3,
NDRG4, NDST1, NDST2, NDST3, NDUFA10, NDUFA11, NDUFA12, NDUFA13, NDUFA2, NDUFA3, NDUFA5, NDUFA5P7, NDUFA6, NDUFA6-DT, NDUFA7, NDUFA8, NDUFA9, NDUFAB1, NDUFAF1, NDUFAF2, NDUFAF3, NDUFAF4, NDUFAF5, NDUFAF6, NDUFAF7,
NDUFAF8, NDUFB1, NDUFB10, NDUFB11, NDUFB2, NDUFB2-AS1, NDUFB3, NDUFB4, NDUFB5, NDUFB6, NDUFB7, NDUFC1, NDUFC2, NDUFC2-KCTD14, NDUFS1, NDUFS2, NDUFS3, NDUFS5, NDUFS7, NDUFS8, NDUFV1, NDUFV1-DT, NDUFV2, NDUFV2-AS1, NDUFV3,
NEAT1, NEBL, NECAB1, NECAB2, NECAB3, NECAP1, NECAP2, NECTIN1, NECTIN1-AS1, NECTIN2, NECTIN3, NECTIN4, NEDD1, NEDD4, NEDD4L, NEDD8, NEDD8-MDP1, NEDD9, NEFH, NEFL, NEFM, NEGR1, NEIL1, NEIL2, NEIL3,
NEK1, NEK10, NEK11, NEK2, NEK2-DT, NEK4, NEK5, NEK6, NEK8, NEK9, NELFA, NELFB, NELFCD, NELFE, NELL1, NELL2, NEMP1, NEMP2, NEMP2-DT, NENF, NEO1, NEPRO-AS1, NES, NET1, NEU1,
NEU2, NEU3, NEUID, NEURL1, NEURL1B, NEURL2, NEURL4, NEUROD1, NEUROD2, NEUROD4, NEUROG1, NEUROG2, NEUROG2-AS1, NEUROG3, NEXMIF, NEXN, NF1, NF2, NFASC, NFAT5, NFATC1, NFATC2, NFATC2IP, NFATC3, NFATC4,
NFE2, NFE2L1, NFE2L1-DT, NFE2L2, NFE2L3, NFIA, NFIA-AS1, NFIA-AS2, NFIB, NFIC, NFIL3, NFIX, NFKB1, NFKB2, NFKBIA, NFKBIB, NFKBID, NFKBIE, NFKBIL1, NFKBIZ, NFRKB, NFS1, NFX1, NFXL1, NFYA,
NFYB, NFYC, NGDN, NGEF, NGFR, NGFR-AS1, NGLY1, NGRN, NHEJ1, NHERF1, NHERF2, NHERF4, NHLH1, NHLRC2, NHLRC4, NHP2, NHS, NHSL1, NHSL2, NHSL3, NIBAN1, NIBAN2, NIBAN3, NICN1, NID1,
NID2, NIF3L1, NIFK, NIFK-AS1, NIFKP9, NIM1K, NIN, NINJ1, NINJ2-AS1, NINL, NIP7, NIPA2, NIPA2P1, NIPAL1, NIPAL2, NIPAL3, NIPAL4, NIPBL, NIPSNAP1, NIPSNAP2, NIPSNAP3B, NISCH, NIT1, NIT2, NKAIN1,
NKAIN2, NKAIN3, NKAIN4, NKAP, NKAPD1, NKAPP1, NKD1, NKD2, NKG7, NKILA, NKIRAS1, NKIRAS2, NKPD1, NKRF, NKTR, NKX1-2, NKX2-1, NKX2-2, NKX2-5, NKX2-8, NKX3-1, NKX6-1, NKX6-2, NLE1, NLGN1,
NLGN2, NLGN3, NLK, NLN, NLRC3, NLRC5, NLRP1, NLRP10, NLRP12, NLRP14, NLRP2, NLRX1, NMD3, NME1, NME1-NME2, NME2, NME3, NME4, NME5, NME6, NME7, NME9, NMNAT1, NMNAT2, NMRAL1,
NMRK1, NMT1, NMU, NMUR1, NNMT, NNT, NOA1, NOAZFP, NOB1, NOC2L, NOC3L, NOC4L, NOCT, NOD1, NOD2, NODAL, NOG, NOL11, NOL12, NOL3, NOL4, NOL4L, NOL4L-AS1, NOL6, NOL7,
NOL8, NOL9, NOLC1, NOM1, NONO, NOP14, NOP16, NOP2, NOP53, NOP56, NOP58, NOP9, NOPCHAP1, NORAD, NOS1, NOS1AP, NOS2, NOS2P3, NOS3, NOSIP, NOTCH1, NOTCH2, NOTCH2P1, NOTCH3, NOTCH4,
NOTUM, NOVA1, NOVA1-DT, NOVA2, NOX4, NOX5, NOXA1, NOXO1, NPAS1, NPAS2, NPAS3, NPAS4, NPAT, NPB, NPC1, NPC2, NPDC1, NPEPPS, NPEPPSP1, NPFF, NPFFR1, NPHP1, NPHP3, NPHP3-ACAD11, NPHP3-AS1,
NPHP4, NPHS1, NPHS2, NPIPB14P, NPIPB2, NPL, NPLOC4, NPM1, NPM2, NPM3, NPNT, NPPA, NPPB, NPPC, NPR1, NPR2, NPR3, NPRL2, NPRL3, NPTN, NPTX1, NPTX2, NPTXR, NPW, NPY5R,
NQO1, NQO1-DT, NQO2, NQO2-AS1, NR0B1, NR1D1, NR1D2, NR1H2, NR1H3, NR1H4, NR1I3, NR2C1, NR2C2, NR2C2AP, NR2E1, NR2E3, NR2F1, NR2F1-AS1, NR2F2, NR2F2-AS1, NR2F6, NR3C1, NR3C2, NR4A1, NR4A2,
NR4A3, NR5A1, NR5A2, NR6A1, NRARP, NRAS, NRAV, NRBF2, NRBP1, NRBP2, NRCAM, NRDC, NRDE2, NREP, NRF1, NRG1, NRG2, NRG3, NRG4, NRGN, NRIP1, NRIP2, NRIP3, NRIP3-DT, NRL,
NRM, NRN1, NRN1L, NRP1, NRP2, NRROS, NRSN1, NRSN2, NRSN2-AS1, NRXN1, NRXN1-DT, NRXN2, NRXN2-AS1, NRXN3, NSA2, NSD1, NSD2, NSD3, NSDHL, NSFL1C, NSG1, NSG2, NSL1, NSMCE2, NSMCE4A,
NSMF, NSRP1, NSUN2, NSUN3, NSUN4, NSUN6, NT5C, NT5C1A, NT5C3A, NT5C3B, NT5DC1, NT5DC2, NT5DC3, NT5E, NT5M, NTAN1, NTAQ1, NTF3, NTF4, NTHL1, NTM, NTMT1, NTN1, NTN3, NTN4,
NTNG1, NTNG2, NTPCR, NTRK1, NTRK2, NTRK3, NTS, NTSR1, NUAK2, NUB1, NUBP1, NUBP2, NUBPL, NUCB1, NUCB2, NUCKS1, NUCLEOLIN, NUDC, NUDCD2, NUDCD3, NUDT1, NUDT10, NUDT11, NUDT12, NUDT14,
NUDT15, NUDT16, NUDT16-DT, NUDT16L1, NUDT17, NUDT18, NUDT19, NUDT2, NUDT21, NUDT22, NUDT3, NUDT4, NUDT6, NUDT7, NUDT8, NUDT9, NUF2, NUFIP1, NUMA1, NUMBL, NUP107, NUP133, NUP153, NUP155, NUP160,
NUP188, NUP210, NUP214, NUP37, NUP42, NUP43, NUP50, NUP50-DT, NUP54, NUP58, NUP62, NUP62CL, NUP85, NUP88, NUP93, NUP93-DT, NUS1, NUTF2, NUTM2A-AS1, NUTM2B-AS1, NVL, NXF1, NXF3, NXN, NXNL2,
NXPE3, NXPH1, NXPH2, NXPH4, NXT1, NXT2, NYAP1, NYNRIN, OAF, OARD1, OAS3, OASL, OAT, OAZ1, OAZ2, OAZ3, OBI1, OBI1-AS1, OBSCN, OBSCN-AS1, OBSL1, OCA2, OCEL1, OCIAD1, OCIAD2,
OCLN, OCRL, OCSTAMP, ODAD1, ODAD2, ODAD3, ODAD4, ODC1, ODF2, ODF2-AS1, ODF2L, ODF4, ODR4, OFD1, OGA, OGDHL, OGFOD1, OGFOD2, OGFOD3, OGFR, OGFRL1, OGG1, OGT, OIP5-AS1, OLA1,
OLFM1, OLFM2, OLFM3, OLFML2A, OLFML2B, OLFML3, OLIG1, OLIG2, OLMALINC, OMA1, ONECUT1, ONECUT2, OPA1, OPA3, OPHN1, OPLAH, OPN3, OPRD1, OPRK1, OPRL1, OPRM1, OPTC, OPTN, OR1N2, OR1X1P,
OR1X5P, OR6J1, OR7A1P, OR7E14P, ORAI1, ORAI2, ORAI3, ORC1, ORC2, ORC3, ORC4, ORC5, ORC6, ORM1, ORMDL1, ORMDL2, OS9, OSBP, OSBP2, OSBPL10, OSBPL11, OSBPL1A, OSBPL3, OSBPL5, OSBPL6,
OSBPL7, OSBPL8, OSBPL9, OSCAR, OSCP1, OSER1, OSER1-DT, OSGEP, OSGEPL1, OSGEPL1-AS1, OSGIN1, OSGIN2, OSM, OSMR, OSR1, OSR2, OST4, OSTC, OSTF1, OSTM1, OSTM1-AS1, OTOF, OTOG, OTOP2, OTUB1,
OTUB2, OTUD1, OTUD3, OTUD4, OTUD5, OTUD6B, OTUD6B-AS1, OTUD7A, OTUD7B, OTULIN, OTULIN-DT, OTULINL, OTX1, OVCA2, OVOL1, OVOL1-AS1, OVOL2, OVOS2P, OXA1L, OXA1L-DT, OXCT1, OXGR1, OXLD1, OXNAD1, OXR1,
OXSM, OXSR1, OXTR, P2RX1, P2RX2, P2RX4, P2RX5, P2RX5-TAX1BP3, P2RX6, P2RX7, P2RY2, P2RY4, P2RY6, P3H1, P3H2, P3H2-AS1, P3H3, P3H4, P4HA1, P4HA2, P4HA3, P4HB, P4HTM, PA2G4, PAAF1,
PABIR1, PABIR2, PABIR3, PABPC1, PABPC1L, PABPC4, PABPC4L, PABPN1, PACC1, PACRG, PACRGL, PACS1, PACS2, PACSIN1, PACSIN2, PACSIN3, PADI1, PADI2, PADI4, PAEP, PAEPP1, PAFAH1B1, PAFAH1B2, PAFAH1B3, PAFAH2,
PAG1, PAGR1, PAH, PAICS, PAIP1, PAIP2, PAIP2B, PAK1, PAK1IP1, PAK3, PAK4, PAK5, PAK6-AS1, PALB2, PALD1, PALLD, PALM, PALM2, PALM2AKAP2, PALM3, PALMD, PALS1, PALS2, PAM, PAM16,
PAMR1, PAN2, PAN3, PANK1, PANK1-AS1, PANK2, PANK3, PANK3P1, PANK4, PANO1, PANX1, PANX2, PAOX, PAPLN, PAPOLA, PAPOLG, PAPSS1, PAPSS2, PAQR4, PAQR5, PAQR5-DT, PAQR6, PAQR7, PAQR8, PAQR9,
PAQR9-AS1, PARAIL, PARD3, PARD3B, PARD6A, PARD6B, PARD6G, PARD6G-AS1, PARG, PARGP1, PARK7, PARL, PARN, PARP1, PARP10, PARP11, PARP12, PARP14, PARP16, PARP3, PARP4, PARP6, PARP8, PARP9, PARPBP,
PARS2, PARVA, PARVB, PARVG, PASK, PATJ, PATL1, PATL1-DT, PATL2, PATZ1, PAWR, PAWRP1, PAX2, PAX6, PAX7, PAX8, PAX8-AS1, PAX9, PAXBP1, PAXBP1-AS1, PAXIP1, PAXIP1-DT, PBDC1, PBK, PBLD,
PBRM1, PBX1, PBX2, PBX3, PBX4, PBXIP1, PC, PCBD1, PCBD2, PCBP1, PCBP1-AS1, PCBP2, PCBP3, PCBP4, PCCA, PCCB, PCDH1, PCDH10, PCDH10-DT, PCDH12, PCDH18, PCDH7, PCDH8, PCDH9, PCDHAC1,
PCDHAC2, PCDHB16, PCDHGA11, PCDHGC3, PCDHGC5, PCED1A, PCED1B, PCF11, PCGF1, PCGF2, PCGF3, PCGF5, PCGF6, PCID2, PCIF1, PCK2, PCLAF, PCLO, PCM1, PCMT1, PCMTD1, PCMTD2, PCNA, PCNAP4, PCNP
